Gene set: BL5826 (ORC6L)
Species: Homo sapiens
Database: Harmonizome dataset NURSA Protein Complexes
Set type: protein complex
Association: protein-protein complex associations by identification of protein in complex recovered using IP-MS
Measurement: protein complex by immuno-precipitation followed by mass spectrometry

Genes (262):
MAD1L1, SF3B1, YBX1, SNRNP40, HNRNPA1, GFPT2, XRN2, PCBP2, HRNR, DLAT, NAT10, ACTG1, GCN1, EEF1A1, RPL26L1, CCT5, FUS, TPR, HSPB1, RPL22, HMGA1, HNRNPU, NUMA1, CAPRIN1, EPRS1,
ILF3, RPS15A, SF3B2, RBM25, PCDHGA1, SGSM1, RBMXL1, EIF4A2, RBM10, SF3A3, U2SURP, RPL31, TPX2, SNRPD1, RPS3A, CHD4, CCT2, RACGAP1, RPL3, PTBP1, HSPA6, GATAD2B, HSPD1, NELFB, PRPF8,
RAVER1, TUBB6, DDX21, YBX3, DDX17, RPS11, DHX9, SF3B4, RPL15, IQGAP1, KIF23, FNBP4, RPS27A, LARP1, RPS19, DDX23, EIF4G1, RPL21, EHD4, RPL27, RPS9, PATL1, PABPC4, NONO, YWHAG,
SNRPN, HSPA2, U2AF1, RPL18, PAXBP1, RPLP0, DIAPH3, CCAR1, RPL23A, NUDT21, ACTC1, SNRPA1, ITSN1, B3GLCT, MAP7, DBT, RPL13, RPS8, CNOT1, B4GALT6, RIF1, RPL28, RBBP7, RPRD2, RPL11,
RPS7, CHD8, TUBB4B, GFAP, U2AF2, PRPF40A, RPL5, CD2BP2, RPL34, COPZ1, SERBP1, RPLP1, RPS18, RPL10, RPS17, TAF15, AHNAK, RBM14, TRIM28, CLASP2, H1-3, EFTUD2, GTF2I, TCOF1, PRPF19,
TFIP11, RPL7A, TUBA3E, PHGDH, TUBB2A, SCAF8, CHERP, IRS4, RUVBL1, LGALS3, RPS14, EHD2, DLST, PABPC3, EIF4A3, TUBA1C, RANBP2, RPS3, H1-1, RPS16, CLTC, HCFC1, ANLN, CKAP5, HSP90AB1,
SF3A1, PDHX, RPL10A, SYNE2, DDX3X, TUBB, SNRNP200, PHLDB2, HNRNPUL1, RPS6, SCAF4, ACTB, SMU1, PRDX6, RPS2, SNRPB2, DHX15, DDX3Y, IK, RPL19, RPL14, RBM17, PDHB, LMNA, PCBP1,
NPM1, ACTG2, RPL36, ORC6, C4B, HNRNPH2, RPS13, RPL8, PAXIP1, SNRPF, NCBP1, HSPA1B, RBM6, YLPM1, PLIN3, TOP2A, RPS4Y1, RPL7, NUCLEOLIN, ZFR, TRIP13, TOP2B, MATR3, HSP90AA1, DIDO1,
HSP90B1, HSPA8, SMARCA4, GEMIN4, MTA2, GTF3C3, DLD, KIF2C, GAPDH, SNRPD2, DSP, SF3B3, MYH9, UBAP2L, USP39, PLEC, DCD, HSPA5, TUBA1B, PRPF31, HNRNPR, RPL18P4, HELLS, RPLP2, OGDH,
H2AC8, PDHA1, VIM, DDX42, PABPC1, SCAF11, DDX5, SEPTIN9, GEMIN5, SMARCC2, EEF1A2, TXNL4A, RPL26, GFPT1, HNRNPK, THEMIS, YWHAE, HDLBP, PRPF6, FLNA, SFPQ, PRPF3, RPS25, RPS10, CDK9,
RPL4, SART1, PARP1, PURB, CCAR2, EEF1G, CPSF7, ENO1, UBA52, DDX39A, KGD4, EWSR1
